Jensen TISSUES
Organism: Homo sapiens
Source: Enrichr
Each entry lists genes or proteins expressed in a tissue or cell type.

## 2t
Genes: IL5, IL4, CD8A, GNG8, IFNG, IL2

## 3t6
Genes: EGF, FCGR2A, CD28, SERPINH1, DHFR

## 7d4
Genes: ACAN, HSPG2, SF3B3, IL2RA, BGN, GPC6, KPTN, IL2

## 95C_cell
Genes: HSA-MIR-517A-3P, HSA-MIR-302B-3P, FUT8, HSA-MIR-424-3P, HSA-MIR-450B-5P, MIR206, HSA-MIR-335-5P

## A-172_cell
Genes: ZNF320, HSA-MIR-590-3P, HSA-MIR-296-3P, CDKN1A, UBAP2L, FOXD3-AS1, TP53, HSA-MIR-5195-3P

## A-375_cell
Genes: RPRD1A, CRYBG1, PYCR2, PLEKHA5, MIR4262, SASH1

## A-498_cell
Genes: ANKRD46, HSA-MIR-584-5P, CASC2, MIR429, TRABD2B, MIR1291

## AGS_cell
Genes: TRABD, AACS, HSA-MIR-1237-3P, AP001631, A4GNT, VOPP1, HSA-MIR-1289, PPP1R10

## AR4-2J_cell
Genes: SNED1, RAB3D, NDST1, RAB3B, SFXN5, SFXN2, SFXN3

## AT6.1_cell
Genes: EAF2, SSR2, PIR, HIC1, AZIN1

## Abductor
Genes: SAPCD2, RNPEP, TBXAS1, ALKBH1, AKR1C1, PRF1, PDE8B

## Acn
Genes: TMSB4X, MDH2, KLK15, ACIN1, GLYAT, ADCY7, SIAE, ARSD

## Acute_megakaryoblastic_leukemia_cell_line
Genes: FXR2, TUBB, HSA-MIR-99A-5P, TUBB1, GATA1, MIR100HG

## Adductor
Genes: CEP70, AMIGO2, AKR1C1, DTX1, THAP1, PDE8B, PYURF

## Adenoid
Genes: KRT5, NFIB, CRTC1, MAML2, KRT7, JCHAIN, GLYR1

## Adenoid_cystic_carcinoma_cell
Genes: PRKCH, ID1, XYLT1, ARID5B, PA2G4, GLYR1, ACCS

## Adipocyte_cell_line
Genes: ADIPOQ, ADD1, IRS2, LEP, UCP1, SLC2A4, INS

## Adult_T-cell_lymphoma_cell_line
Genes: CDC37, ATL2, ANAPC5, FOXN2, HBZ, HIGD1A

## Aedesaegypti
Genes: MPI, ST13, ALPP, RPL26, NCAPH, MFF, SH3RF1, RPL8

## Alate_adult
Genes: SNTG1, SLC2A12, ACAA2, CPVL, GP9

## Allantoic_fluid
Genes: XK, CSH2, KNL1, ARID1A, OTP

## Alveolar_epithelial_cell_line
Genes: CAP1, MIR595, PALM3, HSA-MIR-520A-5P, HSA-MIR-337-3P

## Ameloblastic_layer
Genes: CNOT8, MMP25, ODAM, PIGP, WDR72, SPPL2A, ERC2-IT1

## Amnioserosa
Genes: LGALS4, MAPK8, OCIAD1, PARD3, TBX6, RAB11A, RAB40AL

## Amoeba
Genes: TRN-GTT2, MYO1B, NBR1, HIP1R, PLBD1, KRT9, TM9SF4

## Anal_canal
Genes: SLC14A2, SERPINB3, KRT5, MIDEAS, CD6, VSIR, DCXR, KIDINS220

## Anal_fin
Genes: MT-CO1, ZIC4, PLAGL2, ZIC1, ENC1, DNPH1

## Anaplastic_large_cell_lymphoma_cell
Genes: NPM1, SCGB1D1, HSA-MIR-424-3P, TNFRSF8, COL6A5, TNFSF8

## Anaplastic_large_cell_lymphoma_cell_line
Genes: NPM1, STAT3, FGF19, JAK3, MCL1, ALK

## Antennal_gland
Genes: ATE1, CAPN6, EEF1G, PLLP, RMRP, CKLF

## Anterior_chamber_of_the_eye
Genes: B3GLCT, COL16A1, TGFB2, PXDN, CPNE6, BCAP29, PITX2, BBS5

## Anterior_olfactory_nucleus
Genes: SLC33A1, RNF25, SCHIP1, DYSF, NOL8

## Antler
Genes: BGLAP, SLX9, IGF1, EAPP, MYOM3, MT-CYB

## Apical_bud
Genes: WFDC13, ABT1, FGF10, SPRY2, VPS36, RPL27, NPDC1

## Aril
Genes: IL17RA, IL25, IL17F, ABAT, IL17RC

## Arterial_endothelium
Genes: BMPR2, HEY2, ATL3, GOLGA2, HSPD1, TMEM100

## Ascites_tumor_cell
Genes: OSBPL8, C1D, CHST14, ARID1A, ADSS2, MUC4, ILF3, ZNF675

## Astrocyte_cell_line
Genes: KANK2, INPP1, HSA-MIR-508-5P, C3AR1, TMPRSS5, MANF

## Atrial_gland
Genes: ATRN, HELB, FURIN, CPE, PLXNA2, ERH, SERPINB8, HOXA7

## Auditory_cortex
Genes: HSA-MIR-4753-5P, HSA-MIR-4742-3P, PANK3, GNPTAB, NAA10, HSA-MIR-4709-3P

